GO term: membrane protein ectodomain proteolysis
Species: Rattus norvegicus
Database: Gene Ontology annotations
Description: The proteolytic cleavage of transmembrane proteins and release of their ectodomain (extracellular domain).
Identifier: GO:0006509
Synonyms: ectodomain cleavage
Parent terms: is a membrane protein proteolysis
Child terms with annotated genes: constitutive protein ectodomain proteolysis (1)
Aspect: biological process
Evidence codes: IBA biological aspect of ancestor; IEA electronic annotation; IMP mutant phenotype; ISO sequence orthology; ISS sequence or structural similarity; TAS traceable author statement

Genes annotated directly (15):
- Adam10 (ADAM metallopeptidase domain 10): acts upstream of or within, ISO | involved in, ISS; IBA; ISO
- Adam17 (ADAM metallopeptidase domain 17): acts upstream of or within, ISO | involved in, IMP PMID:15284022; TAS PMID:15878627; ISS; IBA; 2 more
- Adam19 (ADAM metallopeptidase domain 19): acts upstream of or within, ISO | involved in, IBA
- Adam9 (ADAM metallopeptidase domain 9): acts upstream of or within, ISO | involved in, ISO
- Bace1 (beta-secretase 1): involved in, IBA; IEA; ISO
- Bace2 (beta-secretase 2): involved in, ISS; IBA; ISO
- Dag1 (dystroglycan 1): involved in, IEA; ISO
- Erap1 (endoplasmic reticulum aminopeptidase 1): involved in, ISS; ISO
- Myh9 (myosin, heavy chain 9): involved in, ISS; ISO
- Ncstn (nicastrin): involved in, ISS; IEA; ISO
- Psen1 (presenilin 1): involved in, IMP PMID:17433308; ISS; IBA; IEA; 1 more
- Psen2 (presenilin 2): involved in, IBA; IEA; ISO
- Psenen (presenilin enhancer gamma secretase subunit): involved in, IEA; ISO
- Rbmxl1 (Rbmx like 1): involved in, ISS
- Sppl2b (signal peptide peptidase-like 2B): involved in, ISS; ISO

Genes annotated directly: involved in, ISO (5):
Aph1a, Prkcq, Prtn3, Rbmx, Sppl2a

Genes annotated directly: acts upstream of or within, ISO (4):
- Mmp7 (matrix metallopeptidase 7)
- P2rx7 (purinergic receptor P2X 7)
- Aph1b (aph-1 homolog B, gamma secretase subunit)
- Cwh43 (cell wall biogenesis 43 C-terminal homolog)

Shown not to apply (3):
- Hm13 (histocompatibility minor 13): involved in, ISO
- Sppl2c (signal peptide peptidase like 2C): involved in, ISO
- Sppl3 (signal peptide peptidase like 3): involved in, ISO
